Relations of Homo sapiens MIR22 in curated interaction databases, through Pathway Commons

MIR22 interacts with AGO2 (BioGRID) [PMID 29955039].